Curated Gene Ontology annotations of one organism
Evidence codes: ISS sequence or structural similarity

mitochondrial inner membrane (cellular component, GO:0005743)
- MT-CYB (Cytochrome b): located in, ISS

Organism: Micronycteris brosseti
